MP_ABNORMAL_WHITE_ADIPOSE_TISSUE_AMOUNT
Mus musculus, MSigDB 2026.2.Mm, Mammalian Phenotype Ontology

anomaly in the quantity of the white fat-storing cells/tissue

Exact source: MP:0001781

Members (132):
- Abca7 (ATP-binding cassette, sub-family A member 7)
- Abcg5 (ATP binding cassette subfamily G member 5)
- Abcg8 (ATP binding cassette subfamily G member 8)
- Ache (acetylcholinesterase)
- Acot13 (acyl-CoA thioesterase 13)
- Adcyap1 (adenylate cyclase activating polypeptide 1)
- Adgra1 (adhesion G protein-coupled receptor A1)
- Adipor1 (adiponectin receptor 1)
- Aebp1 (AE binding protein 1)
- Agpat2 (1-acylglycerol-3-phosphate O-acyltransferase 2)
- Aida (axin interactor, dorsalization associated)
- Akr1b7 (aldo-keto reductase family 1, member B7)
- Alkal2 (ALK and LTK ligand 2)
- Alms1 (ALMS1, centrosome and basal body associated)
- Amer1 (APC membrane recruitment 1)
- Ankrd26 (ankyrin repeat domain 26)
- Apoc3 (apolipoprotein C-III)
- Arid5b (AT-rich interaction domain 5B)
- Arv1 (ARV1 homolog, fatty acid homeostasis modulator)
- Braf (B-Raf proto-oncogene, serine/threonine kinase)
- Brs3 (bombesin-like receptor 3)
- Bscl2 (BSCL2 lipid droplet biogenesis associated, seipin)
- C1qtnf2 (C1q and tumor necrosis factor related protein 2)
- C3 (complement component 3)
- Cav1 (caveolin 1, caveolae protein)
- Cbl (Cbl proto-oncogene)
- Cebpa (CCAAT/enhancer binding protein alpha)
- Ces1d (carboxylesterase 1D)
- Chd2 (chromodomain helicase DNA binding protein 2)
- Cidec (cell death-inducing DFFA-like effector c)
- Clstn3 (calsyntenin 3)
- Cnot6l (CCR4-NOT transcription complex, subunit 6-like)
- Crebbp (CREB binding protein)
- Crtc1 (CREB regulated transcription coactivator 1)
- Cxcl14 (C-X-C motif chemokine ligand 14)
- Dnajb4 (DnaJ heat shock protein family (Hsp40) member B4)
- Dnajc15 (DnaJ heat shock protein family (Hsp40) member C15)
- Dock7 (dedicator of cytokinesis 7)
- E2f3 (E2F transcription factor 3)
- Eif4ebp1 (eukaryotic translation initiation factor 4E binding protein 1)
- Epg5 (ectopic P-granules 5 autophagy tethering factor)
- Esr1 (estrogen receptor 1 (alpha))
- Fen1 (flap structure specific endonuclease 1)
- Ffar4 (free fatty acid receptor 4)
- Fgf21 (fibroblast growth factor 21)
- Fgl1 (fibrinogen-like protein 1)
- Gatm (glycine amidinotransferase (L-arginine:glycine amidinotransferase))
- Gdf15 (growth differentiation factor 15)
- Gdf3 (growth differentiation factor 3)
- Gh (growth hormone)
- Ghr (growth hormone receptor)
- Glra1 (glycine receptor, alpha 1 subunit)
- Gnas (GNAS complex locus)
- Gpd2 (glycerol phosphate dehydrogenase 2, mitochondrial)
- Gpr45 (G protein-coupled receptor 45)
- Gprc6a (G protein-coupled receptor, family C, group 6, member A)
- Gpsm1 (G-protein signalling modulator 1 (AGS3-like, C. elegans))
- Gusb (glucuronidase, beta)
- Hdc (histidine decarboxylase)
- Hr (Hr, lysine demethylase and nuclear receptor corepressor)
- Hrh1 (histamine receptor H1)
- Htr2c (5-hydroxytryptamine (serotonin) receptor 2C)
- Htr4 (5 hydroxytryptamine (serotonin) receptor 4)
- Id2 (inhibitor of DNA binding 2)
- Igf2bp2 (insulin-like growth factor 2 mRNA binding protein 2)
- Igfbp3 (insulin-like growth factor binding protein 3)
- Il11 (interleukin 11)
- Il18 (interleukin 18)
- Impact (impact, RWD domain protein)
- Kdm3a (lysine (K)-specific demethylase 3A)
- Kl (klotho)
- Lcn2 (lipocalin 2)
- Lep (leptin)
- Lipa (lipase A, lysosomal acid type)
- Lipe (lipase E, hormone sensitive type)
- Lmna (lamin A)
- Lrrc8c (leucine rich repeat containing 8 family, member C)
- Lyplal1 (lysophospholipase-like 1)
- Lztfl1 (leucine zipper transcription factor-like 1)
- Mark2 (MAP/microtubule affinity regulating kinase 2)
- Mark3 (MAP/microtubule affinity regulating kinase 3)
- Mir22 (microRNA 22)
- Mir378a (microRNA 378a)
- Mlxipl (MLX interacting protein-like)
- Myc (Myc proto-oncogene, bHLH transcription factor)
- Ncoa3 (nuclear receptor coactivator 3)
- Ncor2 (nuclear receptor co-repressor 2)
- Nipbl (NIPBL cohesin loading factor)
- Nos2 (nitric oxide synthase 2, inducible)
- Nos3 (nitric oxide synthase 3, endothelial cell)
- Npffr2 (neuropeptide FF receptor 2)
- Npy2r (neuropeptide Y receptor Y2)
- Npy4r (neuropeptide Y receptor Y4)
- Npy6r (neuropeptide Y receptor Y6)
- Ntsr1 (neurotensin receptor 1)
- Opa3 (optic atrophy 3)
- Or12d17 (olfactory receptor family 12 subfamily D member 17)
- Otp (orthopedia homeobox)
- Pck1 (phosphoenolpyruvate carboxykinase 1, cytosolic)
- Pcsk1 (proprotein convertase subtilisin/kexin type 1)
- Pdyn (prodynorphin)
- Phf6 (PHD finger protein 6)
- Phyh (phytanoyl-CoA hydroxylase)
- Pik3c2a (phosphatidylinositol-4-phosphate 3-kinase catalytic subunit type 2 alpha)
- Pla2g1b (phospholipase A2, group IB, pancreas)
- Pnpla2 (patatin-like phospholipase domain containing 2)
- Pparg (peroxisome proliferator activated receptor gamma)
- Ppargc1b (peroxisome proliferative activated receptor, gamma, coactivator 1 beta)
- Prdx3 (peroxiredoxin 3)
- Prkar2b (protein kinase, cAMP dependent regulatory, type II beta)
- Prlh (prolactin releasing hormone)
- Ptpn1 (protein tyrosine phosphatase, non-receptor type 1)
- Pyy (peptide YY)
- Rai1 (retinoic acid induced 1)
- Rbl1 (RB transcriptional corepressor like 1)
- Rhbdf1 (rhomboid 5 homolog 1)
- Rps6ka3 (ribosomal protein S6 kinase A3)
- Scd1 (stearoyl-Coenzyme A desaturase 1)
- Sgms1 (sphingomyelin synthase 1)
- Sh3pxd2b (SH3 and PX domains 2B)
- Sim1 (single-minded family bHLH transcription factor 1)
- Sirt1 (sirtuin 1)
- Slc25a24 (solute carrier family 25 (mitochondrial carrier, phosphate carrier), member 24)
- Snap25 (synaptosomal-associated protein 25)
- Snrk (SNF related kinase)
- Tbc1d1 (TBC1 domain family, member 1)
- Tkt (transketolase)
- Tmeff2 (transmembrane protein with EGF-like and two follistatin-like domains 2)
- Ucp1 (uncoupling protein 1 (mitochondrial, proton carrier))
- Vegfb (vascular endothelial growth factor B)
- Vgf (VGF nerve growth factor inducible)
- Zdhhc13 (zinc finger, DHHC domain containing 13)
